GO0032025 response to cobalt ion
Homo sapiens, miEAA, miRWalk GO mature

microRNAs (28):
hsa-miR-23a-5p, hsa-miR-23b-3p, hsa-miR-150-5p, hsa-miR-374a-5p, hsa-miR-9-5p, hsa-miR-215-5p, hsa-miR-200c-3p, hsa-miR-149-5p, hsa-miR-194-5p, hsa-miR-192-5p, hsa-miR-182-5p, hsa-miR-193b-3p, hsa-miR-19b-1-5p, hsa-miR-181b-5p, hsa-miR-25-3p, hsa-miR-26b-5p, hsa-miR-140-5p, hsa-let-7b-5p, hsa-miR-429, hsa-miR-200b-3p, hsa-miR-34a-5p, hsa-miR-615-3p, hsa-miR-30c-5p, hsa-miR-130b-5p, hsa-miR-92a-3p,
hsa-miR-30a-3p, hsa-let-7a-5p, hsa-miR-181d-5p
